Gene set: PDGF Pathway(Homo sapiens)
Species: Homo sapiens
Database: Harmonizome dataset WikiPathways Pathways 2014
Link: http://www.wikipathways.org/instance/WP2526_r82681
Set type: pathway

Genes (35):
ARFIP2, CDC42, CHUK, ELK1, FOS, GRB2, JAK1, JUN, MAP2K1, MAP3K1, MAPK8, MT-CO2, NFKBIA, PAK1, PDGFA, PDGFB, PDGFRB, PIK3R1, PLA2G4A, PLCG1, PTPN11, RAC1, RAF1, RASA1, RHOA,
SHC1, SOS1, SRC, SRF, STAT1, STAT3, TIAM1, VAV1, VAV2, WASL
